Organism: Homo sapiens
Source: KEA3, HIPPIE library
Content: binding partners from HIPPIE

Interacting proteins (43):
- AKAP14 (A-kinase anchoring protein 14)
- GLI2 (GLI family zinc finger 2)
- PRKAR1A (protein kinase cAMP-dependent type I regulatory subunit alpha)
- IQGAP1 (IQ motif containing GTPase activating protein 1)
- LIPE (lipase E, hormone sensitive type)
- MLF1 (myeloid leukemia factor 1)
- ADCY2 (adenylate cyclase 2)
- CDK17 (cyclin dependent kinase 17)
- PRKAR1B (protein kinase cAMP-dependent type I regulatory subunit beta)
- TTC9C (tetratricopeptide repeat domain 9C)
- PLN (phospholamban)
- ENDOG (endonuclease G)
- AKAP7 (A-kinase anchoring protein 7)
- GSK3B (glycogen synthase kinase 3 beta)
- UBB (ubiquitin B)
- SULT1A1 (sulfotransferase family 1A member 1)
- KIFAP3 (kinesin associated protein 3)
- HMGN1 (high mobility group nucleosome binding domain 1)
- CETP (cholesteryl ester transfer protein)
- PDE4DIP (phosphodiesterase 4D interacting protein)
- RYR2 (ryanodine receptor 2)
- AKAP9 (A-kinase anchoring protein 9)
- ADCY7 (adenylate cyclase 7)
- GJA1 (gap junction protein alpha 1)
- GRIN2B (glutamate ionotropic receptor NMDA type subunit 2B)
- VAPB (VAMP associated protein B and C)
- HSPA8 (heat shock protein family A (Hsp70) member 8)
- GPR161 (G protein-coupled receptor 161)
- PRKACB (protein kinase cAMP-activated catalytic subunit beta)
- NFKB1 (nuclear factor kappa B subunit 1)
- SULT1A2 (sulfotransferase family 1A member 2)
- RELA (RELA proto-oncogene, NF-kB subunit)
- MAPK3 (mitogen-activated protein kinase 3)
- AKAP5 (A-kinase anchoring protein 5)
- ADCY4 (adenylate cyclase 4)
- MRPS15 (mitochondrial ribosomal protein S15)
- PRKACA (protein kinase cAMP-activated catalytic subunit alpha)
- GRIA1 (glutamate ionotropic receptor AMPA type subunit 1)
- AKAP1 (A-kinase anchoring protein 1)
- CDC25C (cell division cycle 25C)
- CREB3 (cAMP responsive element binding protein 3)
- IGF1R (insulin like growth factor 1 receptor)
- ITPR2 (inositol 1,4,5-trisphosphate receptor type 2)

Kinase: PRKACG (protein kinase cAMP-activated catalytic subunit gamma)
